Organism: Homo sapiens
Source: Enrichr library GTEx Aging Signatures 2021
Set type: genes differentially expressed between older and younger samples
Resource: https://gtexportal.org/

Up-regulated or higher (250):
AADACL4, ABCC6P2, ACADL, ADAMTS3, ADCYAP1R1, ADGRG4, ADH1C, ADH4, AHSP, ALPP, ALX1, AMER2, ANKRD45, ANXA13, AQP4-AS1, ART3, BCAP31P1, BIRC7, BMPR1B, BRS3, C3, CACNA1G, CACNA2D1-AS1, CALN1, CAMK1G,
CAPN6, CCDC194, CCL11, CDH10, CHRNA4, CLVS2, CNTFR, CNTFR-AS1, COMP, CP, CPNE4, CPNE5, CRHR1, CSP2, CXCL3, CXXC4, CYP19A1, CYP26C1, CYP2A13, DCT, DEPTOR-AS1, DMRT2, DNAH10, DRP2, EDA2R,
EMILIN3, ENAM, EPCAM-DT, ERICH2, ERICH2-DT, ERICH3, F11, FAIM2, FAM133A, FAM138B, FAM169BP, FAM187B, FAM225A, FAM225B, FEZF1, FGF17, FGF20, FGF9, FLJ16779, FOXL2, FOXL2NB, FRRS1L, GABRA2, GFRA1, GGTLC4P,
GLIPR1L2, GOLGA8M, GREM1-AS1, GRIA2, GSTT3P, GUSBP3, HBA1, HBD, HEMGN, HFM1, HTR1E, IGDCC3, IGF2-AS, IGFN1, IL25, IL6-AS1, INSRR, IQCJ, ITPRID1, KARS1P2, KCNA4, KCNH5, KIAA1755, KIR3DX1, KLHL33,
KU-MEL-3, LINC00457, LINC00466, LINC00501, LINC00578, LINC00632, LINC00868, LINC00870, LINC00942, LINC01474, LINC01783, LINC01829, LINC01915, LINC02054, LINC02251, LINGO1-AS1, LIPF, LMO7-AS1, LOC100127965, LOC100128601, LOC100129573, LOC100132172, LOC100286946, LOC100289656, LOC100421775,
LOC100422382, LOC100422627, LOC100506444, LOC100996333, LOC101926892, LOC101928626, LOC105378318, LOC112267871, LOC339260, LOC442087, LRAT, LRRC63, LRRTM3, MAG, MAP3K15, MAP3K2-DT, MEIS1-AS2, MGARP, MIR4500HG, MKRN3, MLC1, MMP10, MRGPRE, MROH2B, MRPL23-AS1,
MSH4, MTATP6P26, MTHFD2P1, MTND4P26, NAP1L6P, NELL1, NEU4, NKAIN4, NKX2-1, NKX3-2, NOX4, OR2A14, OR2A20P, OR2L13, OR7E12P, OR7E2P, OR9A3P, P2RX2, PAWRP2, PCDHA2, PCDHB17P, PERCC1, PIN1-DT, PLCXD3, POM121L9P,
PON1, POU3F4, PRICKLE2-AS3, PRND, PRSS46P, PRXL2AP1, PTCHD4, PTGFR, PURPL, RALYL, RARRES1, RBM11, RBM46, RBMXL3, RHAG, RHO, RHOXF1P1, RN7SL434P, RN7SL771P, RNF175, RPL7AP15, RPS13P7, RPS17P1, RPS27AP6, RSPO2,
RSPO3, RTL3, SAMD11, SCN1A, SEC24AP1, SERTM2, SFTPC, SH2D5, SHOX2, SIX1, SLC24A3-AS1, SLC5A7, SLC6A10P, SLITRK3, SLITRK5, SNRPCP16, SOFU1, SPACA6-AS1, SPATA21, SPATA31F1, SRD5A2, SUPT20HL1, SUPT20HL2, TAF7L, TCEAL6,
TCF23, TCP10L, THNSL2, TMC3, TMEFF2, TMEM200C, TNFRSF17, TNFSF14, TRDN, TSSC2, TUNAR, UICLM, UPP2, UROC1, USP32P1, USP6, VN1R110P, VSX1, VWCE, WDR38, WT1, WT1-AS, ZFX-AS1, ZIC1, ZNF603P

Down-regulated or lower (250):
A2ML1, ABCA12, ADGRF2P, AKR1B10, AKR1B15, ALDH3A1, ALDH3B2, ALLC, ALOX12, ALOX12B, ANKRD22, ANXA8, ANXA8L1, AP1M2, ARHGAP40, BICDL2, BPIFC, C19orf33, C1orf116, CALML5, CAMSAP3, CASR, CBLC, CBLN1, CCL22,
CD177, CD1A, CD1E, CDC20, CDH1, CEP55, CKMT1A, CKMT1B, CLDN17, CNFN, COL17A1, CRABP2, CRCT1, CREG2, CRISP3, CRNN, CSTA, CWH43, CXADR, CYP2C18, CYP2C19, CYP2C9, CYP4F22, CYP4F26P, DAPL1,
DLX3, DSG1, DSP, DUSP9, E2F8, ELF5, EPIST, ESRP1, ESRP2, EVPLL, F2RL1, FABP5, FADS6, FAM167A, FAM25A, FCER1A, FOXN1, FUT6, FUT9, GACAT2, GALNT5, GBP6, GDA, GGT6, GJB2,
GJB6, GPR15LG, GPR87, GPRIN2, GRHL2, GRHL3, GSDMA, HNF1B, IGFL1, IL17A, IL1A, IL1RN, IL36A, IL36B, IL36RN, INAVA, IQANK1, IVL, KCNC1, KCNK10, KDF1, KIF20A, KLK13, KLK5, KLK6,
KLK7, KLK8, KLK9, KREMEN2, KRT1, KRT13, KRT14, KRT16, KRT16P3, KRT16P6, KRT2, KRT24, KRT3, KRT5, KRT6A, KRT6B, KRT6C, KRT73, KRT75, KRT76, KRT78, KRT80, KRTAP5-7, KRTDAP, LAD1,
LCE3A, LCE3D, LCE3E, LGALS7, LINC00479, LINC01239, LINC01806, LINC02323, LINC02487, LINC02560, LIPK, LIPM, LOC100288175, LOC100418723, LOC100505664, LOC101927787, LOC388282, LY6D, LYPD2, LYPD6B, MAB21L4, MAL2, MESP2, MGC15885, MIR200CHG,
MIR31HG, MROH3P, MUC15, MYBL2, MYCL, NCCRP1, NIPAL4, NKX1-2, NKX2-3, NMU, OR7E28P, OR7E91P, OTOP3, OVOL1, OVOL2, PAK6, PBK, PCSK9, PGLYRP3, PI3, PITX1, PITX2, PKP1, PKP3, PLA2G3,
PLA2G4D, PLA2G4E, PLA2G4E-AS1, PLA2G4F, PLEK2, POF1B, PPP1R14B-AS1, PRSS3, RAB25, RDH12, RHBG, RNASE7, RNF223, RNF225, RPTN, RUMY3, S100A14, S100A2, S100A7, S100A7A, SAA1, SACK1B, SACK1C, SACK1D, SACK1H,
SBSN, SCHLAP1, SDR16C5, SERPINA12, SERPINB12, SERPINB4, SERPINB5, SERPINB7, SFN, SGPP2, SLC15A1, SLC28A3, SLC7A11, SLURP1, SOSTDC1, SPINK6, SPINK7, SPRR1A, SPRR1B, SPRR2A, SPRR2B, SPRR2D, SPRR2E, SPRR2F, SPRR2G,
SPRR3, SPRR4, SST, SULT1E1, SULT2B1, SYT8, TEX101, TGM3, THEM5, TIAM1-AS1, TMEM184A, TMEM40, TMPRSS11BNL, TMPRSS11E, TMPRSS2, UNC5D, UNC93A, UPK1A, USH1G, WFDC12, WFDC21P, WFDC5, WNT10A, WWC1, ZBED2

Gene set: GTEx Vagina 20-29 vs 70-79
